ZHX2 (zinc fingers and homeoboxes 2)
Homo sapiens, ChEA3 tissue library, liver

Content: genes co-expressed with the factor in samples of this tissue

Co-expressed genes (300):
SNTB1, AC018442.1, RBM33, RP11-290L7.3, MTSS1, CCT7P2, AC017028.1, RPS20P20, ZNF704, PARD3B, IRS1, NGEF, NCOA2, AKT2, C3orf22, MYH14, RPS20P1, RP11-759A9.2, IQSEC1, RP11-546M4.1, TSNARE1, AC012066.1, HNRNPDLP4, GTF3AP5, CTD-2535L24.2,
AC073150.6, RPL7P14, RP11-393N21.1, RBMY2EP, CRTC2, TPT1P8, PNCK, CTA-313A17.2, OGG1, SETP21, ATP2B2, TPM3P7, MARK4, AC013410.1, CRHR2, UGT1A12P, FN3K, RP11-777B9.5, TAS2R39, CTDSP1, ST3GAL1, BRD4, RP11-109M19.4, ALDH7A1P2, PPATP1,
IFNWP15, MTSS2, RPL23AP29, RP4-669B10.6, RP11-107C10.1, OR4M1, TMCC1, MTCO1P30, CTC-471F3.5, MTHFD2P6, KANK1, AC138645.2, FIGN, NPIPB5, YBX1P8, RP11-142I2.1, NIP7P2, PEG3, WWP1, HYDIN2, RPL23AP35, RP11-50B3.1, ERICH3, RP11-30B1.1, HMGN1P28,
CTC-458A3.1, RP11-174O3.4, SPDYE4, RGS12, NANOGP4, THAP12P4, PHB1P6, RP11-731D1.3, CTBP2P7, PMFBP1, AC007386.3, DDX3P2, RP11-792A8.1, TMEM252, AC006960.5, SPCS2P3, CTAGE12P, PPP2R2DP1, RP11-263I1.1, MKRN5P, BAZ2B, PTP4A3, SEMA5B, ZNF784, ZFHX4,
RPL23AP90, INSR, ERBB3, NKD1, VDAC1P13, RP13-254B10.1, RP11-109L13.5, CREBBP, SALL1, KRTAP19-1, PTMAP1, RP11-241F15.5, SAFB2, TMEM63A, FBXO31, SDC2, RP11-844P9.4, OR1L6, MAP3K11, GTF2IP13, BNIP3P27, INO80B, OVOL3, CTB-79E8.3, MTCO1P1,
NFAT5, FBXW4, CIC, DUS1L, LRP3, SLC26A1, RP11-159H10.1, RPS3P7, RIMKLBP1, RP11-74E24.2, ATP5MC1P3, USF2, ZCCHC14, REPIN1, FBXO17, AC009948.7, COL27A1, RETREG2, RP11-614F17.1, AC007041.2, PSMC1P9, COBLL1, EML4, MTCO1P31, ORMDL3,
ZNF787, VWCE, SRCIN1, SYBU, ROBO1, CCDC172, PAG1, AC093850.1, AC008069.2, OR2AE1, IMPDH1P6, AC005488.11, AC073109.2, TTTY25P, PAQR9, AC104058.1, HS1BP3, RP11-520B13.8, RFNG, RPL6P2, GDF7, TMEM127, NPIPB11, TSC2, NT5C1B-RDH14,
RELN, GPRC5D, CETN1, ZNF444, AC004854.5, ENPP7P14, NCAPGP1, MTMR7, NDRG1, SEMA3G, PPP1R37, RP11-374M1.10, HMGN1P12, AC006355.3, AC009303.3, FGFR3, MYO7A, ZNF76, TOP1MT, MTND6P15, TNRC18, CAMSAP3, PARP10, EPN1, IRF2BP2,
BAG6, AC004945.1, FBXO46, RPL5P7, MT-ND1, LRP5, RP3-400B16.2, ARHGEF34P, DGAT2L7P, RP5-972B16.2, ARHGEF11, RP11-1084J3.3, GOLGA2P5, CTC-563A5.4, SACK1H, HDAC4, RP11-361M4.1, VPS54, RP11-83A24.1, OPLAH, KLHL3, CCDC9, MPV17L, RP11-419M24.1, RPL5P16,
CLASRP, PLPPR1, UNK, AGFG2, PTPRH, CTC-559E9.9, RNPEPL1, PTPN23, GRINA, RP1-96H9.5, ARHGEF5, COL18A1, PHKA2, RP11-50D9.4, LTBP3, MAP2K7, KCTD9P5, SIK2, AC017079.3, RP11-30H9.1, DNAH1, KLF15, TSHZ2, IGHV6-1, EEF1A1P5,
COQ8A, SH3D19, MTRNR2L7, HDAC5, WDR97, ATXN2, RPS6P22, ZFP41, HYDIN, RSPH6A, CICP22, SH3GL1P3, FGFRL1, CHST13, RPRD2, UTRN, IRF2BP1, SRCAP, FAM78B, TPCN1, MBD6, GATAD2B, OR52D1, MAST4, OR5AW1P,
ZNF517, GTF2IP14, NPM1P40, MORF4L1P5, DERL1, KCNC3, ZIM2, RP11-417N10.5, CTC-398G3.6, ERF, POM121, SCRIB, FAM222A, MYPOP, RP11-1007J8.1, KATNBL1P6, RP11-995C19.2, SPATA31D5P, TNRC6A, NSRP1P1, RP11-433P17.1, RP11-536C10.3, ZNF358, ZFAND3, TTLL4
